GO Molecular Function Annotations 2015
Organism: Homo sapiens
Source: Harmonizome

mh1 domain binding: HMGA2
  Interacting selectively and non-covalently with the MH1 (MAD homology 1) domain of a protein. The MH1 domain is found at the amino terminus of MAD related proteins such as Smads and can mediate DNA binding in some proteins. Smads also use the MH1 domain to interact with some transcription factors. (Gene Ontology, GO_0035501)
linear polyubiquitin binding: IKBKG
  Interacting selectively and non-covalently with a linear polymer of ubiquitin. Linear ubiquitin polymers are formed by linking the amino-terminal methionine (M1) of one ubiquitin molecule to the carboxy-terminal glycine (G76) of the next. (Gene Ontology, GO_1990450)
dynein intermediate chain binding: DNAAF5, HTT, PAFAH1B1, SPTBN5
  Interacting selectively and non-covalently with an intermediate chain of the dynein complex. (Gene Ontology, GO_0045505)
alpha-2b adrenergic receptor binding: APLP1
  Interacting selectively and non-covalently with an alpha-2B adrenergic receptor. (Gene Ontology, GO_0031695)
single-stranded dna-dependent atpase activity: DNA2, HELB, PIF1, POLQ, RAD51
  Catalysis of the reaction: ATP + H2O = ADP + phosphate; this reaction requires the presence of single-stranded DNA, and it drives another reaction. (Gene Ontology, GO_0043142)
sulfiredoxin activity: SRXN1
  Catalysis of the reaction: peroxiredoxin-(S-hydroxy-S-oxocysteine) + ATP + 2 R-SH = peroxiredoxin-(S-hydroxycysteine) + ADP + phosphate + R-S-S-R. (Gene Ontology, GO_0032542)
ige binding: FCER1A, FCER1G, FCER2, LGALS3, MS4A2
  Interacting selectively and non-covalently with an immunoglobulin of the IgE isotype. (Gene Ontology, GO_0019863)
tap2 binding: HLA-F, TAP1, TAPBP
  Interacting selectively and non-covalently with the TAP2 subunit of TAP (transporter associated with antigen processing) protein. (Gene Ontology, GO_0046979)
alpha-2c adrenergic receptor binding: ADRA2A, APLP1
  Interacting selectively and non-covalently with an alpha-2C adrenergic receptor. (Gene Ontology, GO_0031696)
pyrin domain binding: NLRP2, PYCARD
  Interacting selectively and non-covalently with a Pyrin (PAAD/DAPIN) domain, a protein-protein interaction domain that has the same fold as the Death domain. (Gene Ontology, GO_0032090)
zinc transporting atpase activity: SLC30A3
  Catalysis of the transfer of a solute or solutes from one side of a membrane to the other according to the reaction: ATP + H2O + Zn2+(out) = ADP + phosphate + Zn2+(in). (Gene Ontology, GO_0015633)
lactose binding: LGALS1, LGALS12, LGALS16
  Interacting selectively and non-covalently with lactose, a disaccharide of glucose and galactose, the carbohydrate of milk. (Gene Ontology, GO_0030395)
pyrimidine ribonucleotide binding: HSP90AB1, MTPAP, UGP2
  Interacting selectively and non-covalently with a pyrimidine ribonucleotide, any compound consisting of a pyrimidine ribonucleoside that is esterified with (ortho)phosphate or an oligophosphate at any hydroxyl group on the ribose moiety. (Gene Ontology, GO_0032557)
interleukin-7 binding: IL2RG
  Interacting selectively and non-covalently with interleukin-7. (Gene Ontology, GO_0019982)
5s rrna binding: MRPL18, RPL5, TST
  Interacting selectively and non-covalently with 5S ribosomal RNA, the smallest RNA constituent of a ribosome. (Gene Ontology, GO_0008097)
single-stranded telomeric dna binding: HNRNPA2B1, STN1, POT1
  Interacting selectively and non-covalently with single-stranded telomere-associated DNA. (Gene Ontology, GO_0043047)
hyaluronoglucuronidase activity: HYAL2, HYAL3
  Catalysis of the random hydrolysis of 1,3-linkages between beta-D-glucuronate and N-acetyl-D-glucosamine residues in hyaluronate. (Gene Ontology, GO_0033906)
small protein activating enzyme binding: PARK7
  Interacting selectively and non-covalently with a small protein activating enzyme, such as ubiquitin-activating enzyme. (Gene Ontology, GO_0044388)
dipeptide transporter activity: SLC15A2
  Enables the directed movement of a dipeptide, a combination of two amino acids by means of a peptide (-CO-NH-) link, into, out of or within a cell, or between cells. (Gene Ontology, GO_0042936)
beta-endorphin binding: IDE
  Interacting selectively and non-covalently with beta-endorphin, a peptide generated by the cleavage of pro-opiomelanocortin. (Gene Ontology, GO_0031626)
complement component c5a binding: C5AR1
  Interacting selectively and non-covalently with the C5a product of the complement cascade. (Gene Ontology, GO_0001856)
k6-linked polyubiquitin binding: UBXN1
  Interacting selectively and non-covalently and non-covalently with a polymer of ubiquitin formed by linkages between lysine residues at position 6 of the ubiquitin monomers. (Gene Ontology, GO_0071796)
glycogen binding: PPP1R3F, PPP1R3G
  Interacting selectively and non-covalently with glycogen. (Gene Ontology, GO_2001069)
mitochondrial ribosome binding: C1QBP, OXA1L
  Interacting selectively and non-covalently with any part of a mitochondrial ribosome, a ribosome found in the mitochondrion of a eukaryotic cell. (Gene Ontology, GO_0097177)
chromo shadow domain binding: ATRX, CHAF1A, LBR, NIPBL, SP100, TRIM28
  Interacting selectively and non-covalently with a chromo shadow domain, a protein domain that is distantly related, and found in association with, the chromo domain. (Gene Ontology, GO_0070087)
epinephrine binding: ADRA2A, ADRA2B, ADRA2C, ADRB1, ADRB3
  Interacting selectively and non-covalently with epinephrine, a hormone produced by the medulla of the adrenal glands that increases heart activity, improves the power and prolongs the action of muscles, and increases the rate and depth of breathing. It is synthesized by the methylation of norepinephrine. (Gene Ontology, GO_0051379)
allantoicase activity: ALLC
  Catalysis of the reaction: allantoate + H(2)O = (S)-ureidoglycolate + urea. (Gene Ontology, GO_0004037)
methyl-cpnpg binding: ZBTB4
  Interacting selectively and non-covalently with a methylated cytosine/unspecified/guanine trinucleotide. (Gene Ontology, GO_0010428)
hlh domain binding: PKD2, SIRT1, UBE2I
  Interacting selectively and non-covalently with Helix Loop Helix, a domain of 40-50 residues that occurs in specific DNA-binding proteins that act as transcription factors. The domain is formed of two amphipathic helices joined by a variable length linker region that can form a loop and it mediates protein dimerization. (Gene Ontology, GO_0043398)
translation termination factor activity: MTRFR, ETF1, GSPT1, MRPL58, MTRF1, MTRF1L
  Functions in the termination of translation. (Gene Ontology, GO_0008079)
